Factor: KDM5C (lysine demethylase 5C) (part 1 of 3)
Species: Homo sapiens
Database: GTRD 20.06
Method: at least one ChIP-seq meta-cluster of the factor in the promoter, -1000 to +100 bp from the transcription start site

Bound genes (7127):
JRKL, SLC43A2, FUOM, MIR548AE2, KBTBD6-DT, MESP1, ANKRD13C, UXS1, SAR1B, RRAS, NDUFAF8, WSB2, SPRED1, PGP, ALPL, ODF2, USP36, CD101, FAM8A1, PPP1R14A, QTRT2, UBFD1, RPL26L1-AS1, NUFIP1, MEF2C,
SYNGR4, C2CD2, RAB24, AC108142.1, AKT3, HILPDA-AS1, GRM3, AC090970.2, TSEN2, ST3GAL1, THADA, ECH1, AC080078.1, MFN2, PDLIM4, EDEM1, ZNF441, CCDC142, PLEKHG4, PLSCR4, ZNF367, POT1, ZNF140, ENSG00000267179, POP5,
AKAP1, TCFL5, ENSG00000278678, ZEB2P1, GORAB, LOC100421093, IER2, LGALS1, TGFBR3, MCCC1, DENND1A, ZFP14, DBNL, C8orf48, ZNF260, ELAVL3, CXCL16, PDE4D, SETX, CSK, DDX19A, REX1BD, ZNF470-DT, NANP, NUP54,
PGK1, CCDC88B, HMGB2, ZNF326, ENSG00000279584, RASGEF1A, LRRC75A, MIR17HG, MTPN, PRELID3A, AC110285.6, ACAD8, LINC01144, SRF, ZNF70, NUP93-DT, PDSS1, CD34, MYO18A, EEF2K, SCRG1, RPS19BP1, ZBTB42, MGME1, BEST3,
SNX33, C2orf42, TM4SF19-AS1, FAM53A, AC090360.1, DEDD2, ARMC9, SNRPE, POLD3, DHRS12, AC138207.4, AKAP1-DT, JMJD8, PARP9, IFI27, KLHL17, PLEK2, DNAJC9-AS1, HMGA1, AL136301.1, PRPF8, GALNT1, ENSG00000251209, GTSE1, C17orf67,
HOXB6, ATP2B1-AS1, MFN1, FUCA1, FKBP7, RNVU1-14, YBEY, CLPP, ZNF652, ATAD3B, ENSG00000227110, RUFY2, PGRMC2, POU6F1, SMC2, CLBA1, DPP7, LUC7L3, FHIP1B, RHBDD1, APBA2, PGM2, AKR1D1, PHF19, OPA3,
RBMXL1, ZNF57, SNHG17, AC073896.4, AKAP10, LETM2, TRAJ7, ENSG00000258457, TMEM184A, SLC9B1, ELMOD3, MFSD2A, HNRNPUL1, MAT2A, LSP1, TICAM1, HMMR, SH2B2, RIPK1, CPNE3, LINC01353, MBNL3, SLC35E3, CHMP4C, CNOT4,
MISFA, CADM2, BRCA1, TUBGCP3, AJUBA, EXOSC4, CDC23, SPRYD3, NNT, NAMPT, WIPF1, PYGO1, AC104662.2, ESYT3, WNT11, OSBPL6, SPATA6L, ENSG00000258539, CEP44, OBSL1, TRBV12-2, PDCD4, FAM174C, LOC100996437, C8orf33,
ADAMTSL5, TRMT61B, TTC23L, NOL7, MRPS18B, ENSG00000215878, ENSG00000272556, GMPPB, PRKDC, TRPC4AP, AFF4-DT, MAP3K2, VTI1B, ENSG00000278822, ANKRD53, DOK6, RPS23, MIR4710, WWP2, WWC2-AS2, SLC19A3, ACAP2, RBM12, LINC02236, DVL1,
HAGLR, COPS3, FASN, PPM1M, THOC2, LHFPL2, CLTA, DR1, EN2, HDHD3, ZNF529-AS1, NFATC3, PLPP7, RPL9P26, ADCY9, NRROS, PTPN14, DYNLRB2, SLC9D1, FAM228B, CARHSP1-DT, ITPA, FAM151B, NUCLEOLIN, GDI2,
REEP3, MAPK6-DT, IMMP2L, CABLES2, MIR548AP, RHEBL1, HCG9, SSBP4, HSDL2, TMED2, TTC16, SEC61A1, LRRC27, COL7A1, ENSG00000229407, PHF3, HOXB-AS3, AL355001.2, CCNO-DT, DGKE, DNAJC3, SSU72-AS1, COPS5, FAM161A, NOP2,
ACTR3C, ALDH3A2, NIT2, ABR, KCP, ENSG00000276087, EMC1-AS1, MCM3AP, ENSG00000225978, ZBTB9, RABGEF1, RNF213-AS1, IVNS1ABP, CCNL2, ETNPPL, LINC02057, TCF25, BRAP, ZNF529, FBXO42, PPFIA4, KLHL21, LPIN1, SDHAF3, TRBV19,
MAP1LC3A, TP53BP1, FRAT2, HIPK2, ZNF320, PPT1, EBLN3P, ZNF169, ENSG00000275198, PPP5C, AC009133.2, ICAM5, SLCO4A1, MTMR2, ENSG00000263627, EMC8, ENSG00000176510, PLOD3, TTC9C, TRAM1, ZNF692, BRWD1, TRNAU1AP, COMMD10, RNVU1-2,
NR1H2, NT5C3B, FBXO45, SMARCAD1-DT, LINC01356, HEBP1, ENSG00000250159, TLR4, NGRN, FABP5, CDC45, AFG3L1P, SERBP1, ENSG00000203497, LONP2, DIPK1A, DHTKD1, BOLA1, DIPK1B, TMEM192, ZNF165, ARHGEF3, SCAMP5, TXNDC9, CD47,
VIPR1, TSPAN12, AC009063.3, CAVIN3, TNFRSF10B, SMARCC2, CPNE5, URAHP, FASTKD2, H2AC15, DNAJC5B, DOK4, WDR53, ENSG00000235113, TGILR, OXA1L-DT, ABHD11, EI24, RNF157-AS1, NCAPD3, SPATA4, WAC, P2RX5, CMBL, CDKL3,
ENSG00000260123, MAP3K6, MEX3A, ARHGEF19, GNAS, HOXD8, TRIM59-IFT80, MARCHF9, CBR4, AL161937.1, SLC25A39, ENSG00000272772, AL022157.1, AC139530.1, PXYLP1, SPRYD4, LZTS3, RPS26, GET1, RASA1, KIAA1958, ENSG00000234509, ARRDC1, AC008608.2, WDR43,
GGNBP2, PLD1, MON1A, TIPARP, CDNF, ENSG00000272172, RSRC1, DLAT, FBXO3, STN1, ENSG00000228323, ME3, FUZ, PER1, RGS20, LINC02610, PICALM, ZFP82, ZNF480, AC012615.5, FAABTP, NTAN1, HMCES, BHLHE41, RF02164,
GTF2H1, ARRDC3, FAF2, PPM1J, ST7L, KEAP1, NCOA6, ZSCAN16-AS1, ELOVL2, TAF4B, SLC30A6-DT, GPD2, GFUS, POPDC1, ENSG00000233396, CDHR3, FOXP2, C1orf159, ZNF497, PPID, STRIP2, DOCK9, MOCS2, ABCA3, HAUS8,
TTC3, RIOX2, ZFAND5, SPRY4, ENSG00000181135, CDR2-DT, NAGA, LINC01117, SYCP2, CLHC1, NDUFC2, ARHGEF1, JRK, CYP4F8, RICTOR, DCUN1D4, ENSG00000249085, CUL5, CC2D1A, PRDX4, DXO, EXD2, GPR39, ENOPH1, DTNB,
GCA, NUDT19, SYNC, RNA5SP284, MIR6508, MIR4479, ZBED3-AS1, ENSG00000280607, DNAJA2, CCDC66, HES4, MDM2, XRCC2, SNRPD3, STXBP3, CIAO3, MIR1915, SFMBT1, RPS21, SLC60A2-DT, SLC7A5P1, MAP3K12, PDHX, ZNF684, DHX37,
ATG13, PECR, MND1, C1QTNF6, AC037450.1, AGO3, YIPF4, FSD1, TMEM9B, TBC1D19, NCBP2AS2, SBF2, BLVRA, SOAT1, UBE3D, WDR45, ENSG00000280571, TFAM, LINC00689, RPS27, SDC1, TOLLIP, DHX35, ENSG00000260608, ABCD3,
GCC1, MRPS21, AC010319.3, DUT, PRKCI, CCDC183, SNX21, NID1, ENSG00000233099, VEZT, MKNK2, MAGOH, MAP2K2, SERTAD2, ADAMTS10, TARS3, IMPDH2, SNHG1, PTPN12, AC074032.1, PHAF1, SESN3, PKP4, ZNF226, HES1,
OXSM, ZNF321P, DCP1B, PJVK, GAR1, SLC5A3, RRP9, ENSG00000237004, ANXA2, GLRX2, TASOR, NSMCE1-DT, GAA, IDH3G, LINC00847, HIPK3, PTH2R, ENSG00000253395, LURAP1, SSR3, TK1, AC008406.1, ENKUR, AMN1, PAN3,
DZIP1L, ARHGDIA, QTRT1, MRPL12, UBAP2L, ENSG00000233871, RCC2, C22orf39, PTS, TSC22D1, AC017083.1, ASNS, RNU6-1160P, ENSG00000255073, RAD51D, CDK5R1, PIM1, SMC3, RAE1, TM2D1, DENND6B, MAP1B, ACBD4, MAN1A2, ELOVL1,
YPEL3, FARP1, MET, SH3BP5, LOC127814295, ELAVL2, ENSG00000230310, CCDC59, SLC35C1, OSBPL8, DCAF4, SUMO3, ENSG00000269961, CTU1, MKS1, STAMBP, TIMM10B, TTC36-AS1, LRRC20, CPVL, TIMELESS, ENSG00000261431, AK1, MRPL33, SHQ1,
ENSG00000266824, CBX2, ARF5, GALC, COQ8B, KDM5C, FOXJ1, OSBP, SQLE-DT, PIK3CD, ATF7IP2, HNRNPH3, ENSG00000283117, STEAP1, ESAM, RAB11A, ATL2, LOC100420385, CAPN1-AS1, MAP2K7, ROR1, EFNA4-EFNA3, TSSK6, SLC43A3, MIR301B,
CTCF, LRRC7, ENSG00000229539, PIK3R2, ENSG00000253603, P3H1, RANBP1, CCDC87, RAB5IF, BHLHE40, PRMT9, CEBPB-AS1, ENSG00000176222, LRSAM1, ENSG00000257135, CPEB1, THAP7, LOC388282, NUS1, EPHA3, SEPTIN7, TRIM7, CALM3, PTPRF, LOC105376060,
QTGAL, EPOR, SACK1G, SPOPL, GTF3C5, ZCCHC7, FAIM, GOLGA8A, IDE, SDHAP1, ENSG00000188185, AL596087.3, ISLR2, RNF32-DT, TMEM80, PUM2, MBLAC2, AC006974.2, NPRL2, PIGV, CBARP, TIAL1, CENPU, SECISBP2, PUF60,
CNTRL, FBRS, DDX19A-DT, EEF1AKMT2, SCAF8, METTL25, DUS3L, RPAIN, ENSG00000158169, ETV6, MAD2L2, MSL3P1, TBL1XR1, ENSG00000264668, THBS2, ENSG00000233509, INPP1, ENSG00000205794, AK4, DOCK3, RGS16, HGH1, FOSL2, LRRC47, CAMTA1,
ZNF580, RIC8A, ENSG00000271380, WDR27, MACO1, SLK, SNHG16, STAT3, ANKRD16, MIS12, GABPB1, DLG5, RBM7, RTF2, AL138762.1, FZD3, ENSG00000279257, RSRC2, TMEM231, PDIK1L, AP1G1, AL161756.1, IKZF3, FBXO2, NUCB2,
PROSER1, SPTBN4, HGSNAT, ENSG00000277511, SDHC, ENSG00000272384, ATP6V0E2, ZNF526, EPHA6, ARHGEF39, ENSG00000148362, ZFP36, FOXO4, LZTS1, SNHG5, PRDX1, ENSG00000233246, FGF5, ACHE, ANKIB1, PTDSS2, SLC22A5, PHF21A, ETV2, ENSG00000214657,
ENSG00000260519, C15orf40, PPP3R1, THEM6, ENSG00000224136, DTWD1, CRKL, BTAF1, HNRNPA3, REV1, POLR3K, DYM, CYB561A3, DTX3, SNAP47, ATIC, CIRBP, EFHD1, NADK, ENSG00000151327, NELFB, ENSG00000234261, SCRT2, ENSG00000259867, AOPEP,
ENSG00000226074, SLX9, CC2D2B, EMC10, FPGS, FGFR1, PDE2A-AS1, MTRF1L, RNU6-485P, PTMA, OAZ2, NOL10, TTC32, CCDC85C, TET3, GIRGL, ENSG00000226644, GTF2F2, ENSG00000280671, LANCL2, MOB3C, ZNF280D, RCOR3, MAPK9, BET1L,
FBL, ZNF391, ZNF589, SMCHD1, BBOF1, ENSG00000277922, ENSG00000244560, PRKRA, FAM13A, KIAA1586, TARBP1, NKRF, ENSG00000279809, DAXX, ENSG00000159239, SAMMSON, AATF, LINC01572, ENSG00000251405, U2SURP, EXOC7, PRDM2, ENSG00000244619, ANKRD13A, ENSG00000273340,
SNHG31, H2AZ2, UBALD1, C1orf198, ENSG00000229666, AL080276.2, NFIC, TTF2, SPAG1, PRIM2, AC121338.2, USP28, ENSG00000236269, PTPA, RAB4A, TEX14, MORF4L2, CNN1, SLC25A13, GTF3C6, ENSG00000228265, RPTOR, PCBP4, PRPF40B, SLC25A19,
TP53INP1, CTF1, EML2-AS1, DOCK1, OGG1, AARSD1, VPS25, NFU1, YJU2B, RNU5B-1, ARL14EP, STX1A, ELOVL5, SLC25A36, ZNF121, ACOX1, HCG27, UBN1, LGALS8-AS1, HAUS7, BCL2L11, ING5, METTL8, LINC02965, SEC62,
TRIM47, MXRA7, NDUFS2, ZNF384, TMEM106C, ENSG00000256594, SCAMP3, BRI3BP, AC024651.2, FBXO30, CCT3, GATM, PSPH, CARD10, PLAG1, AL035427.1, ANKRD19P, ACBD7, MTREX, SAMD11, LOC105369167, HVCN1, DLX6, NAV2, OSGEPL1,
KRTCAP2, LEMD3, KRABD3, CATSPER2P1, LOC124900375, MAP4, ENSG00000247199, ENSG00000158747, LRP4-AS1, HDHD5, USP43, LAMTOR5-AS1, EHD1, ENSG00000251003, ESD, NUDT16L1, E2F4, ZNF507, HES2, INTS14, UCHL1-DT, AL138885.2, PRCP, NFYB, FMNL3,
MSH2, RN7SL72P, SPOUT1, ARL16, RAD54L, ZNF304, ATP5MC2, KXD1, ZNF551, IGF2BP2, KCND2, C19orf81, NR3C1, TTC28, ZNF582, TENM3, JMJD6, PLK5, AC016737.2, ENSG00000259171, WASF1, ENSG00000225173, ENTPD6, FAM234A, F2R,
PPP1R16A, ZNF148, BLCAP, OLFM2, ZDHHC17, POLR3G, DCBLD2, SLC49A4, LENG9, MAPK1, NFKBIB, TNFRSF1B, ENSG00000280187, ABCF3, GLG1, AC099520.2, DDX21, BLOC1S6, EIF4A2, CEP83-DT, AKR1B1, TTC13, NLGN1, MTERF3, ATP5PF,
RNA5SP146, ENSG00000233723, ENSG00000262879, CCT5, CRYBG3, MYL6, HARS1, RNH1, KMT2D, ITPR3, AP1AR, WDR91, ENSG00000271680, EEA1, BTG1, CCAR1, CIT, WNK2, RPS6KA4, TLL2, CHMP2A, TIRAP-AS1, PDK1, ARL2-SNX15, ERP29,
MARCHF6-DT, HEXIM1, HLF, NIPAL4, AC006058.3, BIK, CCDC125, ATP2C1, SLC25A29, ZNF564, EXOC3L2, AP003555.1, C17orf58, MAP3K4, PIGP, DPY19L2P1, GXYLT1, RASSF5, DEPDC7, MIR9-1, GINM1, CCKBR, TERF2, ENSG00000232202, ZNF280B,
TAF1A-AS1, ENSG00000279161, ADRM1, ENSG00000267676, ADARB1, HNF4G, TCEA1, HLA-L, MOB1B, SDCBP2, BTBD10, ENSG00000273341, GOSR2, IPMK, HDAC4-AS1, INKA1, RELN, TGIF2-RAB5IF, TRA2B, ENSG00000256377, C19orf25, HDAC7, RNF113A, BX323046.1, RNU7-27P,
NREP, SLC25A21, H2BC21, ENSG00000267063, NSD3, BBS2, RAB6B, KLLN, ENSG00000255568, SMYD2, NCKAP5L, SLC2A9, MRRF, MGAT4B, SLC66A1, AL133353.1, SLC46A1, FOXN2, DSN1, PTPRH, MTHFD1L, SLAMF8, ZNF324B, IRAK1BP1, EPCIP-AS1,
PARP6, AC021016.3, BAHCC1, RAB10, SLC27A5, PGD, PDGFA, HNRNPDL, ENSG00000281501, MAPDA, PPP2R3C, AL035541.1, DNAJC10, SLC29A1, NDUFAF6, TMED4, CMIP, MGMT, FOXQ1, NAE1, WDR6, MREG, RTN4R, ANKRD7, PSMB8,
CLSTN3, ENSG00000248668, FGF9, ACVR2B-AS1, HLX, BCKDK, AC115618.1, MYCBP, ZCWPW1, SRRM1, RASAL2-AS1, ORC6, NGLY1, ZFP36L2, DIS3L, R3HDM2-DT, ENSG00000254699, FBF1, ENSG00000247324, MSH6, GAPVD1, C19orf53, SVOPL, TNIP2, TNKS2-DT,
SNORD60, HMOX2, RAD9A, H3-3A, FAAP24, PAQR9-AS1, KAT2B, ZDHHC5, AREG, DET1, SCARNA2, Z98884.1, HEATR4, NIFK, DGKA, ITGB8, CLPB, DNAJB5-DT, SATB2, LAMB1, SAYSD1, AGPAT3, ENSG00000258256, ENSG00000239719, MAML3,
CYP2J2, ENSG00000274798, TACC3, POLE2, MTCH2, TRIM59, RPL22L1, ENSG00000235214, EXO5, ANKRD31, CILP2, DARS1-AS1, FGFR4, MCTP2, TRAPPC9, GTF2A1, ENSG00000228201, ASRGL1, EIF3J-DT, NOP56, RAD51, MYO9B, MVB12A, RSL24D1, KDM5A,
ENSG00000248050, ANKRD13C-DT, AC003687.1, NXF1, NME3, TBXAS1, TNC, MLH1, GSTK1, LRRC57, ENSG00000246334, ORC3, TBX18, ATP2A1-AS1, CHAC1, ZNF836, ENSG00000257379, KIF26B, BICD1-AS1, AC020765.2, CASP3, TMEM135, TENT2, GHDC, SGSM2,
LARGE2, TIGAR, CARS2, NUDCD2, SMDT1, DHRS7B, ZMYM4, LTBP2, ESPL1, RNPEPL1, LIPE, TCAM1P, PPP2R1B, TMEM35B, CA7, EMILIN2, ADCK2, CEP70, ATP6V1D, WDR76, ETFB, TLCD1, KDELR1, ALG2, LIPG,
PPA1, CRLF3, TAF1A, MIR6737, METTL1, ENSG00000237301, CYB561D2, UBR4, ZFP69B, POU2F1, SNRPC, ZNF460, ENSG00000267475, OARD1, ENSG00000198211, COL9A2, WDR37, ACY3, GFI1B, ABL2, PRDX5, LINC02872, MIDN, SORT1, ZNF514,
CIB2, TPTEP1, ENSG00000261595, MICAL3, AC128709.1, ATP5MF, GOLPH3, ANP32E, ALG1L10P, DNAJC3-DT, DDX50, SIDT2, Z82185.1, SAPCD2, YTHDF1, GGA2, M6PR, DALRD3, ARL5A, PIP4K2C, PIH1D1, NKX3-2, ENSG00000226853, SGMS1, SP9,
AL358472.4, C1orf56, PPM1D, CHLSN, NARF-AS2, NUBP1, SEMA4A, SPART, NCOR2, RBP5, CCAR2, FAM124A, NUP50, NARS2, FTSJ1, PCSK4, BCAS2, CDC50A, NIBAN3, MAJIN, TRAF7, AC022784.3, MBTD1, CACNB3, EGFL7,
ENSG00000267827, MTHFR, MARK4, STC2, ASAH2B, ABTB1, LCMT1-AS1, ETFA, GLIPR2, MECR, RNF213, FBXL16, ZBTB3, SUGT1P4-STRA6LP, SRGAP3, CCDC186, ANXA11, ITGA2B, TOMM40, PAX8-AS1, PFKFB3, GNPDA2, LINC02482, HMBS, ENSG00000230555,
RPL39L, AP000781.1, ZNF331, ENSG00000255992, MRPS23, SAMD10, P2RY1, TNPO1, HMGXB3, DGCR5-1, UBE2E3, BRME1, TBC1D22B, FOXC1, LACC1, MLF1-DT, NUP35, ENSG00000271361, CDC27, ENSG00000258186, STK35, ZSCAN12, LINC00839, AMZ2, MEIS2,
SNHG29, ENSG00000271855, ENSG00000235319, DNAJC27, MYO15B, CCNI, MECP2, LOC112268411, PHTF1, TAT-AS1, LAMA2, COX4I1, ENSG00000259788, RGS10, CENPC, SCMH1, SSPOP, DENND6A, INPP5F, PDE4D-AS1, DIPK2A, C4orf33, MYH9, GAR1-DT, ZDHHC21,
ADCY3, MANEA-DT, HNRNPLL, PAG1, SEC23IP, PPP4R1, PANX1, LDHA, VPS26C, ENSG00000253981, AKNA, ZBTB38, NFE2L3, SMARCA2, CCNB1, ZNF75A, RPS8, DENND4C, PRPF6, AF131216.4, HEXA, ABCE1, AL136141.1, MCIDAS, FICD,
ZNF569, ENSG00000273677, TEAD4, COQ7-DT, HERPUD2, ARV1, FKBP15, JKAMP, LINC02985, P4HB, TRBV4-1, RFC4, RNF181, DIS3L2, ZMYND11, ABCA7, DECR1, ZNF783, PPCS, TRIM41, RPS25, XIAP, NANOS3, GFPT1, CNKSR2,
ENSG00000250762, ENSG00000244513, FTH1, NSMCE4A, SNN, SNORA50C, STOX1, EFNA5, ATG9A, NDFIP1, KNOP1, LMNB1, EIF4G1, ALG6, MPHOSPH6, PLAT, KCNC4-DT, VRK3, HMGB3P22, TRAPPC10, LINC00629, HDAC11, AC004257.1, HSP90B1, ODAD1,
SUMO2, ENSG00000238123, ZNF586, ANKS1B, CASZ1, RNF32, NNMT, CAPG, SHOX2, HAUS2, NFXL1, ENSG00000198106, EIPR1, AL357873.1, RCOR1, NFIL3, FANCA, PPM1A, DUS1L, MYG1, SLC22A4, KCNC4, RIC8B, ENSG00000272679, DSTYK,
MIX23, UBE2S, ENSG00000279140, E2F2, MIR9-3HG, ENSG00000246877, ZC3H15, GLCCI1, TLE5, SLC44A1, SLC16A5, LOC107986277, MAST3, THRB, ATP1A1-AS1, MRPL22, ATP13A1, DTL, PEBP1, NFE2L2, MOB4, ZNF772, ENSG00000255236, ANKRD33BP1, HNRNPUL2-BSCL2,
RALBP1, ZNF672, HEATR1, RCBTB1, MPHOSPH9, ZFAT, MTR, HECTD4, LARS1, FLNC-AS1, PJA2, PPP1R3E, EIF1AD, SNU13, FAM81A, EZH2, ATXN2, FAN1, SNX15, SPN, TOP6BL, RAN, ENSG00000124224, DMGDH, MCRIP1,
ADIPOR2, LINC02863, ZIM2-AS1, MBL1P, PLEC, FER1L4, MAST4, ENSG00000282995, TMEM273, TIMM44, ZNF773, KLC1, MPP3, AL354892.1, DGLUCY, TTPAL, ADCY6, MIR548AW, ANKRD13B, CAV1, ENSG00000260031, PNPO, SBF2-AS1, VSIG10, CR1L,
PGBD2, ZNF516-AS1, PHF14, ARHGEF12, ENSG00000258674, MR1, PRICKLE1, PPM1H, GAS6-DT, EIF3B, IFT88, AP000894.4, MAPK15, AC084346.1, GDPD5, LRRC4C, PHC2, PMF1-BGLAP, ANKLE2, PER3, SCAF4, MLXIP, ENSG00000263884, MMP15, HOXC-AS1,
UFD1, MIR4716, PTH1R, AF213884.3, HLCS, GGCT, MKNK1, SLC27A3, DEPDC5, DHRS13, PDLIM7, AL358473.1, INAVA, Z95114.4, DNAAF4-CCPG1, ARHGAP32, DUSP28, DUT-AS1, AJ003147.1, BANP, DUSP10, TMEM179B, ENSG00000226435, ENSG00000279198, MTFP1,
LINC01260, PEX6, STARD9, ZFPM1, ENTPD1-AS1, LAMTOR4, NEK11, DERA, CSRP1, FJX1, LATS1, CCDC88C-DT, CENPA, DEPDC1B, AL137856.1, SFPQ, ZNF426, PFN1, CYRIB, OSCP1, TRIM36, HDAC1, AC004918.4, ZNF510, RPSAP31,
ACKR2, CATIP-AS1, BCL2, FGD4, ALG11, TMEM30A-DT, RCN2, PRMT2, SNHG15, KLF11, ZGPAT, CRAMP1, LINC00941, ENSG00000234535, LAT2, PFKL, NADK2, MCTS2, ENSG00000236848, ECHDC3, DYNC2LI1, KIF18B, ITGA11, MCOLN1, FIZ1,
TAPBPL, IQCB1, AC007663.4, ULK4, KHSRP, ZNF354B, SURF2, THUMPD3-AS1, GCN1, PNP, ENSG00000197912, AL121578.3, DLST, NFE2L1, ENSG00000196295, GPAT3, KPNB1-DT, GEMIN6, SLC9A3-OT1, ZNF3, NUDT3, SPRTN, CCR5AS, SNTB2, LOC124900275,
CLEC4OP, AMIGO1, FAM114A2, ENSG00000272145, VWDE, ZNF611, IPO5, SMAP2, REPIN1, BX284668.6, MBD3, ZNRF3, PGAM5, MED15, WDR38, LSM14B, A1BG, ENSG00000204060, SMARCA4, SIAH2, ENSG00000228782, TTC33, INTS3, CCDC88A, AC133552.5,
TUBA1B, DUBR, YWHAZ, UGCG, CCDC159, HAGH, KLF14, TWNK, PWWP3A, SLC25A15, IFI35, DPF2, CIAO2B, RN7SL832P, STRN4, ENSG00000225138, YTHDC2, ANO6, SGK3, FAAP20, MAF1, C19orf38, FTL, PRKCZ, AL592295.4,
PDE4A, TOMM5, GP2, ACSS2, EIF2B5, AC091045.1, RPL13, ENSG00000237854, AC098934.4, NUP62, GSPT1, ZNRF2, ALDH9A1, GPR135, ZMYND15, SFXN5, C14orf93, TMEM186, HIVEP3, ARB2A, ACSBG1, HAPLN3, SNORA24B, RPS6KA1, PTPN7,
MTERF2, PPP2R3A, ENSG00000275645, LMBR1, HOXA11-AS, RNF19B, ENSG00000254483, MCRIP2, LRIG2, RBBP8, SEC11A, GGCX, SCFD2, RBP4, FKTN-AS1, TRIM11, PIK3C2B, PLA2G4C, ENSG00000176700, AL034374.1, PITPNA, HDAC3, ANKRD49, CHCHD2, STARD3NL,
B3GNT4, LOC100131496, LOC124904535, YPEL5, LETMD1, LINC01902, STAP2, C1orf35, ENSG00000227775, MARVELD1, EME1, GNA13, AL139161.1, ELP6, POMT1, ZNF544, PCDH1, CCNG2, SYT10, NTNG2, SMIM36, AK5, AL158152.2, SERPINB1, DLGAP4-AS1,
FEZ2, LHX6, SLC25A26, ATL3, ORMDL1, MBNL1, MCM7, BMERB1, METTL21A, CDCA2, FBN1, WHSC1L2P, SUV39H2, WRAP73, RBM39, ZNF22-AS1, GET4, EMC2, STARD5, WBP4, CACYBP, TMCC1, ZNF582-DT, WDPCP, C14orf39,
ENSG00000105889, BAD, DECR2, ZNF546, ZNF747-DT, ENSG00000274915, PIEZO1, IPPK, HPSE, MIR4466, WDR90, ZC3H18, DPY19L4, C19orf84, ALKBH2, JMY, KCNH1, LINC01465, VASH2, LINC03008, HPS5, HTR7P1, ATAD2, GMDS, CD2BP2,
PACSIN3, AACS, NSUN5, TMEM218, MAPK9-DT, ENSG00000256311, RASSF1, HMG20A, LOC100130612, NUP85, LRRC61, ZNF740, ENSG00000260493, PVALB, AC104187.1, LINC02659, ENSG00000258325, PKP3, AC026803.2, PRMT7, MAPT-IT1, FHL1P1, ZNF283, ARLN, ENSG00000270604,
PPAN, ZNF775, C1QTNF2, ZNF821, NRIP3, IL23A, CTDSPL, RNA5SP237, COG2, ATXN2L, CRACD, SHKBP1, NUP42, VPS13A, RNU7-196P, ITGAV, RTKN2, KLHL22, AKR7A2, DGKQ, PIGZ, CFAP184, ENSG00000250200, HARBI1, WNK3,
SUGCT, TXNDC5, AC027307.1, PCCA, PARP3, ENSG00000236200, EIF5A2, ENSG00000280161, CYBA, AGPAT2, MAP3K10, DDX46, TUBGCP4, ISOC2, SNHG20, SLC4A8, ACSF2, CASP2, UGGT2, PIWIL4, SLC25A28, DNAJB1, TMEM33, AC008686.1, TCAIM,
FBXW4, ABHD2, MYO7A, CFAP210, OTULIN-DT, FLG-AS1, LEF1, CSTF3, DCP2, DYRK4, ZFAND4, MGA, CEP63, PAQR9, ENSG00000231840, BAZ2B, FANCL, CYREN, CIMIP6, ENSG00000234494, ENSG00000280182, MIR7-2, MIR760, CDC7, SEMA6C,
MIR5696, KIF17, LINC01547, KRTAP19-8, MIR3936HG, PTPRA, ENSG00000225850, ZNF79, MIR4492, AC027031.2, ATP5MG, PCID2, AC079949.2, C10orf143, LRPPRC, RBM25, OAS3, SH3YL1, EPCAM, TINF2, ZNF343, CLIC1, PSMB9, ACOT2, AC012313.7,
ZNF229, MRPS34, ACACB, AC008154.1, MMP11, RPRD2, EDRF1, TWF2, LOC124904363, C10orf88B, MTA2, HACL1, TIMM8B, FUT4, CRCP, ZNF558, BOD1L1, TSSK3, HERC5, ENSG00000274605, MIR3913-1, AP000347.2, ARHGEF16, ENSG00000254706, PATL2,
ENSG00000227857, SELENOOLP, RN7SL630P, ACYP2, EPS8L1, JAK3, YARS1, LRP2BP, STAB1, RN7SL346P, NUP214, GAS2, SLC25A4, MRPL30, RANBP17, DSEL, SDHAF4, SNORD27, DOC2A, RPL26L1, SEC61G-DT, STK32C, SNAP29, ZNF513, LOC100996660,
COQ7, SLC9A7P1, HEMGN, KCTD15, GZF1, MIR4674, SLFN12L, EIF2B4, TMEM70, PI4KB, TRIM56, ALDH6A1, AP001160.2, RANGRF, RFX4, KIF21B, ENSG00000244879, C15orf61, LRRIQ1, GASK1B, ENSG00000177822, IFRD1, ENSG00000203761, VPS72, AC117383.1,
USP37, NSD2, FAM111A, PKN1, KIRREL3, ENSG00000257921, MKRN1, FZD7, POLR3F, ULBP2, H2BC15, PSMA5, UTP14A, ARHGAP31-AS1, AARS2, ZNF263, GNPAT, SYTL2, TMEM42, SURF6, PNKP, POLE4, ZNF503-AS1, TBCB, TTC41P,
CBR3-AS1, MRPL24, FUCA2, RBPJ, RRM2B, TNRC18, CMPK2, ENSG00000246263, RAC3, CYP4V2, ENSG00000273345, URI1, GINS1, L2HGDH, RNA5SP89, ENSG00000272192, ENSG00000267751, XBP1, TSPAN7, PRSS16, ABHD5, LDC1P, SRSF1, WNT3, YPEL1,
CDK20, PIR, SPG11, ATP1A1, DENND1B, RFFL, RFK, RASSF8-AS1, CD72, GALNT11, ADAM17, RORA-AS1, DDIAS, RECQL, GALNT2, ZMIZ1, VPS51, SNAI3, CYSRT1, FRG1BP, TCHP, CCDC6, DSCAML1, ENSG00000261485, ATP6AP1-DT,
RESF1, SPMIP8, AL138966.2, ACTN1-DT, MCFD2, FADS2, IER3, BPHL, ENDOV, NOCT, S100A6, FNBP4, ENSG00000231170, AL023803.3, ZC3HAV1L, RNASEH2C, ADAM11, ENSG00000205534, H2AC13, METAP1D, PMPCA, ENSG00000228293, UBE2Z, AC022098.2, RASSF8,
ITPKB, LOC124903629, NCOA3, ENSG00000225513, ZNF517, RNU6-7, BIRC6, GORAB-AS1, METTL17, MKLN1, AL357314.1, GANC, ZNF566, PCOLCE, CCNJL, TMEM203, PRR16, AC009743.1, SDK2, SEPTIN5, GPR162, AP3B1, SLC25A24, DCAF11, PTK2B,
BSN, LOC101927609, CAGE1, COMMD5, EXOC3, FABP5P3, HLTF-AS1, USP39, RPS5, MAPK8IP3, ALDH5A1, KLHL24, ZNF84-DT, QKI, URB1, ANKRD13D, AC026202.2, PRR14, EOGT, CCDC28B, SUPT5H, PGM2L1, SHLD2, USP11, XRN2,
ZNF778-DT, KHDC1, UBA52, GFY, CCDC9, AC067751.1, SMIM1, MBOAT2, CIMIP2C, A1BG-AS1, EBAG9, RSPH3, ADAM22, ENSG00000260455, ZNF266, EIF4G2, LINC00473, SLBP, DNAJC11, STUB1, UCKL1, RHOBTB1, SPOP, TMEM267, PDZD8,
ASH1L, SERINC4, AC010271.2, FAM78A, AC073046.1, MCM2, EXOSC5, CFL1P1, MIR5188, ENSG00000226856, SCP2, TBC1D14, EFTUD2, EIF2AK4, ZNF768, RPIA, NR2C2AP, H4C2, SDK1, GNL3L, PRR3, LACTB, ENSG00000229582, ITGB2, HM13,
CEP95, PKM, ENSG00000272273, PAICS, NEMP1, STMN3, MACROH2A1, ENSG00000269749, MATN1, RTCA, ITGB5, LNCOC1, VPS9D1-AS1, PRNP, ADK, KAZALD1, DEGS1, ENSG00000258790, ERRFI1, CYTL1, C16orf54, NAT14, ZNF17, ENSG00000225122, PPP3CA,
PTGES3, PHPT1, UBE2H, SLC12A4, RNF4, LINC01775, ACAD10, ENSG00000270775, ENSG00000261071, LRRC45, PTCH1, CSNK1D, FTO, GALT, PA2G4, MTF1, ANKMY1, ENSG00000233937, ZNF467, TMEM38A, CELF1, AC124067.2, METTL2B, FAT1, FAM131A,
JAK2, UQCRQ, CAMSAP2, CLN5, NOX5, KRIT1, HMGB1, SMIM2-AS1, ST8SIA1, DAZAP2, ZC3H12A, ADGRF3, MIER3, IRF1, FLAD1, SYTL3, NAA60, HNRNPU, DANCR, CNOT8, MFAP3, TANGO2, TMEM86A, TOP2B, LINC02166,
GCFC2, TRIB2, HDAC11-AS1, NAPEPLD, SNAI2, FAM111B, GMPPA, ENSG00000187172, ZNF12, SNORD25, UNG, TAOK2, H3C1, PHLPP2, HEY2-AS1, TM7SF2, C6orf62, XPOTP1, ENSG00000279641, RPL35A, MTCL2, LOC105371062, AXIN1, TOMM34, BICD2,
TMEM250, VPS35, TGIF2, ZNF160, KEL, TTC7A, CTBS, FGF14-IT1, ENSG00000268266, AQR, PROSER3, FYCO1, COA4, PTPDC1, CYP51A1, XRRA1, BCL2L13, FIRRM, OXA1L, HNRNPAB, CCNF, AC008750.5, PTGDS, LOC101929408, AFMID
